MYB105 binding targets
Arabidopsis thaliana, Plant Cistrome DAP-seq (O'Malley et al. 2016)

Family: MYB
Product: myb domain protein 105
GEO sample: GSM1925419
Assay: DAP-seq on native, methylated leaf genomic DNA
Peaks: 147
Target rule: peak summit from 1,000 bp upstream to 200 bp downstream of the gene start

Genes with a peak near their start (46):
AT1G04171 AT1G05660 AT1G09310 AT1G32730 AT1G60070 AT1G74630 AT1G77885 AT1G78930 AT2G01010 AT2G01023 AT2G08986 AT2G10970 AT2G17845 AT2G31820 AT2G38365 AT2G44530 AT3G01185 AT3G41979 AT3G45670 AT4G03480 AT4G16765 AT4G23515 AT4G29950 AT4G37445 AT4G39970
AT5G03705 AT5G05965 AT5G22050 AT5G24610 AT5G28320 AT5G39200 CPL5 CYP81K2 EDL2 EMB3129 ERD7 GAMT2 HSP23.6-MITO MAP1B MIR774a MIR859 QWRF7 SNRK2.10 SPL12 SS2 TAF11
